Bronchopulmonary dysplasia
Homo sapiens, Harmonizome dataset GWAS Catalog SNP-Phenotype Associations

Bronchopulmonary dysplasia is a chronic respiratory disease that results from complications related to lung injury during the treatment of respiratory distress syndrome in low-birth-weight premature infants or from abnormal lung development in older infants. Clinical signs are tachypnea, tachycardia and signs of respiratory distress such as intercostal recession, grunting and nasal flaring. (Orphanet Rare Disease Ontology, Orphanet_70589)

Link: https://www.ebi.ac.uk/gwas/search?query=Bronchopulmonary dysplasia
Set type: phenotype
Association: gene-phenotype associations by manual GWAS curation
Measurement: genetic association by data aggregation from genome-wide association and other genetic association studies

Genes (15):
- CTNNA3 (catenin alpha 3)
- STXBP5 (syntaxin binding protein 5)
- PAMR1 (peptidase domain containing associated with muscle regeneration 1)
- CHST9 (carbohydrate sulfotransferase 9)
- KLF12 (KLF transcription factor 12)
- GRHL2 (grainyhead like transcription factor 2)
- PLXDC2 (plexin domain containing 2)
- FHIT (fragile histidine triad diadenosine triphosphatase)
- CYP2W1 (cytochrome P450 family 2 subfamily W member 1)
- CEP170 (centrosomal protein 170)
- TNK2 (tyrosine kinase non receptor 2)
- CARD17P (caspase recruitment domain family member 17, pseudogene)
- LOC100506457
- MAGI2 (membrane associated guanylate kinase, WW and PDZ domain containing 2)
- HIVEP3 (HIVEP zinc finger 3)
